Organism: Drosophila melanogaster
Source: FlyBase phenotype annotations (phenotypic class, or the anatomical structure affected)

Genes whose perturbation gives this phenotype (3):
- Lam (Lamin): Lam<unspecified> (female, germline clone) PMID:15996653
- vls (valois): vls<3> PMID:12711540
- sip: sip<2> PMID:11973305; sip<1> PMID:11973305; sip<3> PMID:11973305

Further genes annotated to more specific terms (177):
Pink1, ms(2)3R, ms(2)1, wuho, COX4L, Cep97, Rsph9, ms(2)Fra-15, dolly-2, CNT1, Iswi, ms(2)05704, CG9222, Trf, lncRNA:CR45542, lncRNA:CR44420, CG4511, lncRNA:CR44412, lncRNA:CR42859, Sry-delta, poe, E2f1, bam, CG31802, Rae1,
f7, lncRNA:CR42858, Stat92E, lncRNA:CR43484, CG43167, hmw, mlt, mei-P26, gdrd, atlas, mip120, nkg, Dlc90F, lncRNA:CR43848, Tssk, spag4, eIF2A, Mhc, Dnai2, ms(3)HO5B, Cp110, saturn, SAK, lncRNA:TS23, Rsph4a,
ms(2)Z2181, Pkd2, Hsp60C, asun, chb, JYalpha, Sirt2, CG12395, orb2, lncRNA:TS27, HDAC6, ana1, spd-2, CG31546, Prtl99C, Dnaaf3, Zw10, mfrn, lncRNA:TS3, ms(1)4, ida, mfr, lup-4, Dnaaf4, Atg8b,
Cad99C, Kpc1, ix, Hsp83, kl-3, dolly-1, Naa20A, blanks, Grip163, scat, Syx13, Tehao, Usp14, dila, Cep135, Theg, SP, jar, Atat, betaTub85D, WDY, Cap-H2, bol, CG7601, ms(2)Fra-4,
Prosalpha6T, Ack, CG9899, lncRNA:TS2, EcR, ms(1)16, CG13032, dud, shps, Ipo9, gudu, Dnah3, tud, lncRNA:CR43306, mle, lncRNA:TS26, vib, maca, tra2, wam, eIF4G2, Ntl, Mst33A, ClpX, HtrA2,
lncRNA:CR43416, ms(2)Fra-39, ms(2)Fra-1, ctp, Zmynd10, lncRNA:CR43852, Rsbp15, mtsh, pcm, mmei-1, lncRNA:CR43282, Dpy-30L2, lncRNA:CR44585, lncRNA:TS1, Rsph1, t-Grip84, Mer, Dic61B, lup-3, Rsph3, CG4045, cmb, didum, rho-7, Poc1,
Dnaaf6, lncRNA:CR43862, fs(1)Ya, ms(3)Z3-5231, lncRNA:CR43802, fwd, lncRNA:CR43753, neb, ms(2)Fra-38, heph, mfs(2)350, S-Lap4, csul, tRNA:Leu-CAA-1-1, POLDIP2, Cyp40, Hsc70-4, Roc1b, Kpc2, yuri, moz, t-Grip91, Chc, eIF4E5, png,
PAPLA1, knon

Phenotype: gamete
A mature reproductive cell containing a single set of chromosomes.
Identifier: FBbt:00005412
Parent terms: is a germline cell; part of gonad
Child terms with annotated genes: spermatozoon (175); unfertilized egg (5)
